Organism: Homo sapiens
Source: Rat Genome Database disease ontology annotations
Evidence codes: EXP inferred from experiment; IAGP association of genotype and phenotype

Genes annotated directly (1):
- FHL1 (four and a half LIM domains 1): EXP from CTD; IAGP from ClinVar; IAGP from OMIM; 3 more

Disease: reducing body myopathy 1A
A myopathy that is characterized by by the presence of intracytoplasmic inclusion bodies strongly stained by menadione-linked alpha-glycerophosphate dehydrogenase in the absence of substrate, alpha-glycerophosphate, with infantile or early childhood onset, and that has material basis in mutation in the FHL1 gene on chromosome Xq26.
Identifier: DOID:0080090
Synonyms: RBMX1A; severe X-linked reducing body myopathy 1A with infantile or early childhood onset; severe X-linked reducing body myopathy, early-onset
Parent terms: is a X-linked dominant disease; is a Reducing Body Myopathies
